Pathway: Tyrosinemia Type 2 (or Richner-Hanhart Syndrome)
Species: Rattus norvegicus
Database: SMPDB, Enrichment Map gene sets
Identifier: SMP0000369
Note: members projected from human orthologs

Genes (9):
- Fah (fumarylacetoacetate hydrolase)
- Farsa (phenylalanyl-tRNA synthetase subunit alpha)
- Farsb (phenylalanyl-tRNA synthetase subunit beta)
- Got1 (glutamic-oxaloacetic transaminase 1)
- Hgd (homogentisate 1, 2-dioxygenase)
- Hpd (4-hydroxyphenylpyruvate dioxygenase)
- Pah (phenylalanine hydroxylase)
- Tat (tyrosine aminotransferase)
- Yars1 (tyrosyl-tRNA synthetase 1)
